Organism: Bos taurus
Source: Gene Ontology annotations
Aspect: molecular function
Evidence codes: IBA biological aspect of ancestor; IEA electronic annotation; ISS sequence or structural similarity

Genes annotated directly (5):
- GPLD1 (glycosylphosphatidylinositol specific phospholipase D1): enables, IEA
- PLD1 (phospholipase D1): enables, IEA
- PLD6 (phospholipase D family member 6): enables, IEA
- ENPP2 (ectonucleotide pyrophosphatase/phosphodiesterase 2): enables, IEA; ISS
- PLD2 (phospholipase D2): enables, IEA; IBA; ISS

Further genes annotated to more specific terms (1):
NAPEPLD

GO term: D-type glycerophospholipase activity
A glycerophospholipase activity that cleaves the second phosphodiester bond between the phosphate and phospholipid, releasing a phosphatidic acid.
Identifier: GO:0004630
Synonyms: D-type phospholipase activity; phospholipase D activity
Parent terms: is a glycerophospholipase activity; is a phosphoric diester hydrolase activity
Child terms with annotated genes: GPI anchor phospholipase D activity (1); cardiolipin phospholipase D activity (1); N-acylphosphatidylethanolamine-specific phospholipase D activity (1)
